# MERIOLIN 1

Organism: Homo sapiens
Source: DSigDB
Evidence: Therapeutic Target Database

Inhibitor (4):
CCNA2, PCNA, CDK2, CDK9
